Compound: EMRICASAN
Species: Homo sapiens
Database: Probes & Drugs

Targets (12):
- CASP1 (caspase 1): inhibitor; drug target
- CASP10 (caspase 10): inhibitor; drug target
- CASP12 (caspase 12 (gene/pseudogene)): inhibitor; drug target
- CASP14 (caspase 14): inhibitor; drug target
- CASP2 (caspase 2): inhibitor; drug target
- CASP3 (caspase 3): cellular pActivity 8.22
- CASP4 (caspase 4): inhibitor; drug target
- CASP5 (caspase 5): inhibitor; drug target
- CASP6 (caspase 6): inhibitor; drug target
- CASP7 (caspase 7): inhibitor; drug target
- CASP8 (caspase 8): inhibitor; biochemical pActivity 8.3
- CASP9 (caspase 9): inhibitor; drug target
